hostility
Homo sapiens, Harmonizome dataset GeneRIF Biological Term Annotations

Set type: biological term
Association: gene-biological term associations from literature-supported statements describing functions of genes
Measurement: association by literature curation

Genes (7):
CRP, HTR1A, HTR1B, HTR2A, IL6, MAOA, SLC6A3
